Set: Guillain-Barre Syndrome
Species: Homo sapiens
Database: Enrichr library DisGeNET
Set type: genes associated with a disease
Resource: https://www.disgenet.org

Genes (72):
AIRE, APOE, CACNA1A, CD14, CD1A, CD1B, CD1C, CD1E, CD59, CD80, CD86, COX8A, CSF2, CXCL1, CXCL2, CXCR3, CXCR4, DLL1, EPHB2, FAS, FCRL3, FOXP3, FTSJ1, FTSJ3, GFAP,
GJB1, HLA-DQB1, HLA-DRB1, HPRT1, ICAM1, ICOS, IGHG3, IL10, IL12A, IL12B, IL17A, IL18, IL1B, IL2, IL23A, IL2RA, IL4, IRF6, ISG20, ITGAM, LAMC2, LEP, LZTR1, MAPK1, MBL2,
MIR155, MMP9, MT-CO2, OCLN, PGF, PLA2G1B, PLB1, PMP22, PSMB6, PTGS2, SERPINA13P, SERPING1, SIGLEC7, SPP1, ST6GALNAC4, TH, TLR4, TNF, TNFRSF1B, YWHAQ, YWHAZ, YY1
